cell differentiation in spinal cord (GO:0021515)
Rattus norvegicus, miEAA, GO Annotations indirect mature

microRNAs (2):
rno-miR-34a-3p, rno-miR-34a-5p
